MP_ABNORMAL_JOINT_MOBILITY
Mus musculus, MSigDB 2026.2.Mm, Mammalian Phenotype Ontology

anomaly in the ability to move joints in a full range of motion and with ease

Exact source: MP:0008069

Members (17):
- Csgalnact1 (chondroitin sulfate N-acetylgalactosaminyltransferase 1)
- Col1a1 (collagen, type I, alpha 1)
- Flnb (filamin, beta)
- Acvr1 (activin A receptor, type 1)
- Lpin1 (lipin 1)
- Il6st (interleukin 6 signal transducer)
- Ids (iduronate 2-sulfatase)
- Adgrg6 (adhesion G protein-coupled receptor G6)
- Meox2 (mesenchyme homeobox 2)
- Enpp1 (ectonucleotide pyrophosphatase/phosphodiesterase 1)
- Plod2 (procollagen lysine, 2-oxoglutarate 5-dioxygenase 2)
- Lama2 (laminin, alpha 2)
- Slc27a4 (solute carrier family 27 (fatty acid transporter), member 4)
- Col11a1 (collagen, type XI, alpha 1)
- Col2a1 (collagen, type II, alpha 1)
- Ccn3 (cellular communication network factor 3)
- Ank (progressive ankylosis)
